# SB-711805

Organism: Homo sapiens
Source: Probes & Drugs

Targets (19):
- AKT1 (AKT serine/threonine kinase 1): inhibitor; biochemical pActivity 5.72
- AKT2 (AKT serine/threonine kinase 2): inhibitor; biochemical pActivity 5.68
- CDK16 (cyclin dependent kinase 16): inhibitor; biochemical pActivity 5.67
- CDK2 (cyclin dependent kinase 2): biochemical pActivity 7.21
- CDK6 (cyclin dependent kinase 6): inhibitor; biochemical pActivity 5.72
- GSK3A (glycogen synthase kinase 3 alpha): inhibitor; biochemical pActivity 6.83
- GSK3B (glycogen synthase kinase 3 beta): inhibitor; biochemical pActivity 6.65
- MAP2K1 (mitogen-activated protein kinase kinase 1): inhibitor; biochemical pActivity 5.66
- MAP2K2 (mitogen-activated protein kinase kinase 2): inhibitor; biochemical pActivity 5.64
- MAP3K1 (mitogen-activated protein kinase kinase kinase 1): inhibitor; biochemical pActivity 5.74
- MARK1 (microtubule affinity regulating kinase 1): biochemical pActivity 6.68
- MYLK (myosin light chain kinase): biochemical pActivity 6.82
- MYLK3 (myosin light chain kinase 3): inhibitor; biochemical pActivity 5.88
- NLK (nemo like kinase): inhibitor; biochemical pActivity 5.94
- NQO1 (NAD(P)H quinone dehydrogenase 1): inhibitor; biochemical pActivity 5.88
- PIM2 (Pim-2 proto-oncogene, serine/threonine kinase): biochemical pActivity 7.8
- STK11 (serine/threonine kinase 11): inhibitor; biochemical pActivity 5.62
- STK26 (serine/threonine kinase 26): inhibitor; biochemical pActivity 5.64
- TGFBR2 (transforming growth factor beta receptor 2): inhibitor; biochemical pActivity 6.19
